Organism: Mus musculus
Source: miEAA, GO Annotations indirect mature

microRNAs (188):
mmu-let-7b-5p, mmu-let-7e-5p, mmu-let-7i-5p, mmu-miR-106a-5p, mmu-miR-106b-5p, mmu-miR-10a-3p, mmu-miR-10a-5p, mmu-miR-10b-5p, mmu-miR-1187, mmu-miR-1192, mmu-miR-1195, mmu-miR-1198-5p, mmu-miR-1199-5p, mmu-miR-122-5p, mmu-miR-124-3p, mmu-miR-125a-5p, mmu-miR-125b-2-3p, mmu-miR-125b-5p, mmu-miR-126a-3p, mmu-miR-126a-5p, mmu-miR-129-1-3p, mmu-miR-129-2-3p, mmu-miR-129-5p, mmu-miR-1298-5p, mmu-miR-1306-5p,
mmu-miR-130b-3p, mmu-miR-134-5p, mmu-miR-135a-5p, mmu-miR-136-5p, mmu-miR-138-5p, mmu-miR-140-3p, mmu-miR-140-5p, mmu-miR-141-3p, mmu-miR-143-3p, mmu-miR-145a-5p, mmu-miR-145b, mmu-miR-146b-5p, mmu-miR-149-5p, mmu-miR-155-5p, mmu-miR-15a-5p, mmu-miR-16-5p, mmu-miR-17-5p, mmu-miR-181a-5p, mmu-miR-181b-5p, mmu-miR-1894-5p, mmu-miR-1897-5p, mmu-miR-18a-5p, mmu-miR-18b-5p, mmu-miR-1905, mmu-miR-190a-5p,
mmu-miR-190b-5p, mmu-miR-1953, mmu-miR-1955-3p, mmu-miR-195a-5p, mmu-miR-196a-5p, mmu-miR-196b-5p, mmu-miR-199a-3p, mmu-miR-199a-5p, mmu-miR-19b-3p, mmu-miR-200a-3p, mmu-miR-200b-3p, mmu-miR-200c-3p, mmu-miR-202-5p, mmu-miR-203-3p, mmu-miR-204-5p, mmu-miR-20a-5p, mmu-miR-2136, mmu-miR-216a-5p, mmu-miR-216b-5p, mmu-miR-217-5p, mmu-miR-218-5p, mmu-miR-2183, mmu-miR-21a-5p, mmu-miR-22-3p, mmu-miR-223-3p,
mmu-miR-224-5p, mmu-miR-23a-3p, mmu-miR-23b-3p, mmu-miR-23b-5p, mmu-miR-24-2-5p, mmu-miR-24-3p, mmu-miR-26a-5p, mmu-miR-27a-3p, mmu-miR-27a-5p, mmu-miR-27b-3p, mmu-miR-297a-5p, mmu-miR-297b-5p, mmu-miR-297c-5p, mmu-miR-298-5p, mmu-miR-29a-3p, mmu-miR-29b-1-5p, mmu-miR-29b-2-5p, mmu-miR-29b-3p, mmu-miR-29c-3p, mmu-miR-301b-3p, mmu-miR-3064-5p, mmu-miR-3065-5p, mmu-miR-3069-3p, mmu-miR-3070-2-3p, mmu-miR-3070-3p,
mmu-miR-3075-5p, mmu-miR-3082-5p, mmu-miR-3085-3p, mmu-miR-3087-3p, mmu-miR-3089-5p, mmu-miR-3092-3p, mmu-miR-3095-3p, mmu-miR-30a-5p, mmu-miR-30c-5p, mmu-miR-30e-5p, mmu-miR-31-5p, mmu-miR-3102-5p, mmu-miR-323-5p, mmu-miR-324-3p, mmu-miR-326-3p, mmu-miR-329-3p, mmu-miR-33-5p, mmu-miR-330-5p, mmu-miR-335-3p, mmu-miR-338-5p, mmu-miR-339-5p, mmu-miR-340-5p, mmu-miR-345-5p, mmu-miR-34a-5p, mmu-miR-34b-5p,
mmu-miR-34c-5p, mmu-miR-362-3p, mmu-miR-362-5p, mmu-miR-370-3p, mmu-miR-376b-3p, mmu-miR-376c-3p, mmu-miR-378a-3p, mmu-miR-378b, mmu-miR-380-3p, mmu-miR-421-3p, mmu-miR-425-5p, mmu-miR-431-5p, mmu-miR-434-3p, mmu-miR-448-5p, mmu-miR-465a-5p, mmu-miR-465b-5p, mmu-miR-465c-5p, mmu-miR-466a-5p, mmu-miR-466b-3p, mmu-miR-466c-3p, mmu-miR-466d-5p, mmu-miR-466e-5p, mmu-miR-466f, mmu-miR-466f-3p, mmu-miR-466f-5p,
mmu-miR-466h-5p, mmu-miR-466i-3p, mmu-miR-466i-5p, mmu-miR-466j, mmu-miR-466k, mmu-miR-466l-5p, mmu-miR-466m-5p, mmu-miR-466n-3p, mmu-miR-466n-5p, mmu-miR-466p-3p, mmu-miR-466p-5p, mmu-miR-466q, mmu-miR-467f, mmu-miR-495-3p, mmu-miR-497b, mmu-miR-501-5p, mmu-miR-511-3p, mmu-miR-5116, mmu-miR-541-5p, mmu-miR-590-5p, mmu-miR-654-3p, mmu-miR-665-3p, mmu-miR-669c-3p, mmu-miR-669e-5p, mmu-miR-669f-3p,
mmu-miR-669m-3p, mmu-miR-669m-5p, mmu-miR-686, mmu-miR-687, mmu-miR-692, mmu-miR-706, mmu-miR-709, mmu-miR-758-3p, mmu-miR-7a-5p, mmu-miR-7b-5p, mmu-miR-877-3p, mmu-miR-9-5p, mmu-miR-93-5p

microRNA set: transforming growth factor beta receptor signaling pathway (GO:0007179)
